# Lupus Vulgaris

Organism: Homo sapiens
Source: miEAA, MNDR precursor

microRNAs (134):
- hsa-let-7f-1
- hsa-let-7f-2
- hsa-mir-1-1
- hsa-mir-1-2
- hsa-mir-101-1
- hsa-mir-101-2
- hsa-mir-103a-1
- hsa-mir-103a-2
- hsa-mir-103b-1
- hsa-mir-103b-2
- hsa-mir-105-1
- hsa-mir-105-2
- hsa-mir-1184-1
- hsa-mir-1233-1
- hsa-mir-1233-2
- hsa-mir-124-1
- hsa-mir-124-2
- hsa-mir-124-3
- hsa-mir-125b-1
- hsa-mir-125b-2
- hsa-mir-128-1
- hsa-mir-128-2
- hsa-mir-1285-1
- hsa-mir-1285-2
- hsa-mir-129-1
- hsa-mir-129-2
- hsa-mir-1302-1
- hsa-mir-1302-2
- hsa-mir-1302-3
- hsa-mir-1302-4
- hsa-mir-1302-5
- hsa-mir-1302-6
- hsa-mir-1302-7
- hsa-mir-1302-8
- hsa-mir-133a-1
- hsa-mir-133a-2
- hsa-mir-135a-1
- hsa-mir-135a-2
- hsa-mir-138-1
- hsa-mir-138-2
- hsa-mir-151a
- hsa-mir-153-1
- hsa-mir-153-2
- hsa-mir-16-1
- hsa-mir-16-2
- hsa-mir-181a-1
- hsa-mir-181a-2
- hsa-mir-181b-1
- hsa-mir-181b-2
- hsa-mir-194-1
- hsa-mir-194-2
- hsa-mir-196a-1
- hsa-mir-196a-2
- hsa-mir-1972-1
- hsa-mir-199a-1
- hsa-mir-199a-2
- hsa-mir-19b-1
- hsa-mir-19b-2
- hsa-mir-203a
- hsa-mir-218-1
- hsa-mir-218-2
- hsa-mir-24-1
- hsa-mir-24-2
- hsa-mir-26a-1
- hsa-mir-26a-2
- hsa-mir-29b-1
- hsa-mir-29b-2
- hsa-mir-30c-1
- hsa-mir-30c-2
- hsa-mir-3130-1
- hsa-mir-3130-2
- hsa-mir-3179-1
- hsa-mir-3179-2
- hsa-mir-3179-3
- hsa-mir-320b-1
- hsa-mir-320b-2
- hsa-mir-320c-1
- hsa-mir-320c-2
- hsa-mir-320d-1
- hsa-mir-320d-2
- hsa-mir-329-1
- hsa-mir-329-2
- hsa-mir-371a
- hsa-mir-376a-1
- hsa-mir-376a-2
- hsa-mir-378d-1
- hsa-mir-378d-2
- hsa-mir-450a-1
- hsa-mir-450a-2
- hsa-mir-451a
- hsa-mir-486-1
- hsa-mir-509-1
- hsa-mir-509-2
- hsa-mir-509-3
- hsa-mir-512-1
- hsa-mir-512-2
- hsa-mir-513a-1
- hsa-mir-513a-2
- hsa-mir-514a-1
- hsa-mir-514a-2
- hsa-mir-514a-3
- hsa-mir-515-1
- hsa-mir-515-2
- hsa-mir-518a-1
- hsa-mir-518a-2
- hsa-mir-519a-1
- hsa-mir-519a-2
- hsa-mir-521-1
- hsa-mir-521-2
- hsa-mir-526a-1
- hsa-mir-526a-2
- hsa-mir-548a-1
- hsa-mir-548a-2
- hsa-mir-548a-3
- hsa-mir-548d-1
- hsa-mir-548d-2
- hsa-mir-550a-1
- hsa-mir-550a-2
- hsa-mir-550a-3
- hsa-mir-550b-1
- hsa-mir-550b-2
- hsa-mir-663a
- hsa-mir-664a
- hsa-mir-7-1
- hsa-mir-7-2
- hsa-mir-7-3
- hsa-mir-9-1
- hsa-mir-9-2
- hsa-mir-9-3
- hsa-mir-92a-1
- hsa-mir-92a-2
- hsa-mir-941-1
- hsa-mir-941-3
- hsa-mir-941-4
